Relations of Homo sapiens OSBPL3 in curated interaction databases, through Pathway Commons

OSBPL3 interacts with ABT1 (BioGRID) [PMID 33961781]; ACSM1 (IntAct/BioGRID) [PMID 32296183]; ACTR3B (IntAct/BioGRID) [PMID 28514442, 33961781]; ADCYAP1 (BioGRID) [PMID 26186194]; ARMC8 (BioGRID) [PMID 33961781]; ARRDC1 (IntAct/BioGRID) [PMID 26186194, 28514442, 33961781]; AURKA (IntAct/BioGRID) [PMID 26186194, 28514442, 32989298, 33961781]; BTF3 (BioGRID) [PMID 33644029]; BYSL (IntAct/BioGRID) [PMID 32296183]; CBY1 (IntAct/BioGRID) [PMID 27173435]; CFTR (IntAct) [PMID 36012204]; CPNE2 (IntAct/BioGRID) [PMID 28514442, 33961781]; CRYAA (BioGRID) [PMID 24453475]; DOT1L (BioGRID) [PMID 35850772]; EEF1AKMT3 (BioGRID) [PMID 33961781]; EGLN3 (IntAct/BioGRID) [PMID 26972000]; ELAPOR1 (BioGRID) [PMID 33961781]; ELAVL1 (BioGRID) [PMID 19322201]; EMID1 (BioGRID) [PMID 33961781]; ENO1 (BioGRID) [PMID 22658674]; EP300 (BioGRID) [PMID 30110629]; ERH (BioGRID) [PMID 33961781]; FAM161A (IntAct/BioGRID) [PMID 32296183]; FGF11 (BioGRID) [PMID 33961781]; FGF13 (BioGRID) [PMID 33961781].
OSBPL3 interacts with GABARAPL1 (IntAct/BioGRID) [PMID 32296183]; GABARAPL2 (IntAct/BioGRID) [PMID 32296183]; H4C1 (BioGRID) [PMID 30804502]; H4C11 (BioGRID) [PMID 30804502]; H4C12 (BioGRID) [PMID 30804502]; H4C13 (BioGRID) [PMID 30804502]; H4C14 (BioGRID) [PMID 30804502]; H4C15 (BioGRID) [PMID 30804502]; H4C16 (BioGRID) [PMID 30804502]; H4C2 (BioGRID) [PMID 30804502]; H4C3 (BioGRID) [PMID 30804502]; H4C4 (BioGRID) [PMID 30804502]; H4C5 (BioGRID) [PMID 30804502]; H4C6 (BioGRID) [PMID 30804502]; H4C8 (BioGRID) [PMID 30804502]; H4C9 (BioGRID) [PMID 30804502]; HDAC11 (IntAct/BioGRID) [PMID 28514442, 33961781]; HIF1AN (IntAct/BioGRID) [PMID 26972000, 28514442, 33961781]; HOOK3 (BioGRID) [PMID 28718761]; ILVBL (IntAct/BioGRID) [PMID 28514442, 33961781]; JPH4 (IntAct/BioGRID) [PMID 28514442, 33961781]; KCTD3 (IntAct/BioGRID) [PMID 27173435]; KDF1 (BioGRID) [PMID 32239614]; KIF14 (BioGRID) [PMID 31586073]; KLRD1 (BioGRID) [PMID 33961781].
OSBPL3 interacts with KRAS (BioGRID) [PMID 34079125]; LNX1 (IntAct/BioGRID) [PMID 32296183]; MCRS1 (IntAct/BioGRID) [PMID 32296183]; MEN1 (BioGRID) [PMID 35850772]; MMGT1 (IntAct/BioGRID) [PMID 26496610]; MTM1 (BioGRID) [PMID 28675297]; NID2 (BioGRID) [PMID 33961781]; NOP53 (IntAct/BioGRID) [PMID 28514442, 33961781]; NXF1 (BioGRID) [PMID 22658674]; OSBPL7 (BioGRID) [PMID 33961781]; OTULINL (BioGRID) [PMID 31056421]; PHTF2 (BioGRID) [PMID 33961781]; PITPNM3 (BioGRID) [PMID 33961781]; PLEKHA4 (BioGRID) [PMID 31091453]; PLK4 (IntAct/BioGRID) [PMID 32296183]; PPP1CC (BioGRID) [PMID 30344098]; PPP2R5B (BioGRID) [PMID 33961781]; PRICKLE3 (IntAct/BioGRID) [PMID 28514442, 33961781]; PRNP (BioGRID) [PMID 36543142]; PRPF18 (IntAct/BioGRID) [PMID 32296183]; PRPF3 (IntAct/BioGRID) [PMID 32296183]; PTPN1 (BioGRID) [PMID 32877691]; RAC1 (BioGRID) [PMID 31871319]; RAC2 (BioGRID) [PMID 31871319]; RAC3 (BioGRID) [PMID 31871319].
OSBPL3 interacts with RAF1 (BioGRID) [PMID 36244648]; RALGPS2 (IntAct/BioGRID) [PMID 32296183]; RHOA (BioGRID) [PMID 31871319]; RHOB (BioGRID) [PMID 31871319, 34079125]; RHOC (BioGRID) [PMID 31871319]; RHOG (BioGRID) [PMID 31871319]; RHOJ (BioGRID) [PMID 31871319]; RNPS1 (BioGRID) [PMID 33961781]; RPL11 (IntAct/BioGRID) [PMID 32296183]; RPL36AL (BioGRID) [PMID 33961781]; S100A6 (BioGRID) [PMID 33961781]; SAMD4B (BioGRID) [PMID 29395067]; SFN (IntAct/BioGRID) [PMID 15778465]; SMAD1 (BIND) [PMID 15761153]; SMC1A (IntAct/BioGRID) [PMID 26496610]; SMURF1 (BIND) [PMID 15761153]; SP110 (BioGRID) [PMID 31753913]; STK35 (IntAct/BioGRID) [PMID 32296183]; SYTL4 (IntAct/BioGRID) [PMID 32296183]; TBK1 (IntAct) [PMID 29251827]; TCEA2 (IntAct/BioGRID) [PMID 32296183]; TCEANC (IntAct/BioGRID) [PMID 32296183]; TFPT (BioGRID) [PMID 33961781]; THAP3 (BioGRID) [PMID 33961781]; TRAF1 (IntAct/BioGRID) [PMID 28514442, 33961781].
OSBPL3 interacts with TRAF3IP3 (IntAct/BioGRID) [PMID 32296183]; TRIM67 (BioGRID) [PMID 36215168]; TSPYL1 (IntAct/BioGRID) [PMID 28514442, 33961781]; TTI2 (IntAct/BioGRID) [PMID 26186194, 28514442, 33961781]; USP15 (BioGRID) [PMID 29299163]; VAPA (IntAct/BioGRID) [PMID 26496610, 28514442, 33961781, 35271311]; VAPB (IntAct/BioGRID) [PMID 23736259, 24885147, 26186194, 28514442, 33961781, 35271311]; WT1 (IntAct/BioGRID) [PMID 32296183]; YWHAB (IntAct/BioGRID/HPRD) [PMID 15324660, 17353931, 28514442, 33961781, 35271311]; YWHAE (BioGRID) [PMID 17979178, 35271311]; YWHAG (IntAct/BioGRID/HPRD) [PMID 15324660, 17353931, 28514442, 33961781, 35271311, 36931259]; YWHAH (IntAct/BioGRID) [PMID 17979178, 28514442, 33961781, 35271311, 36931259]; YWHAQ (IntAct/BioGRID) [PMID 28514442, 33961781, 36931259]; YWHAZ (IntAct/BioGRID) [PMID 28514442, 33961781, 35271311]; ZBTB16 (IntAct/BioGRID) [PMID 32296183]; ZFPL1 (IntAct/BioGRID) [PMID 28514442, 33961781]; ZNF48 (IntAct/BioGRID) [PMID 32296183]; ZNF497 (IntAct/BioGRID) [PMID 32296183]; ZNF648 (IntAct/BioGRID) [PMID 32296183]; ZNF835 (IntAct/BioGRID) [PMID 32296183].